GO term: myristoyltransferase activity
Species: Rattus norvegicus
Database: Gene Ontology annotations
Description: Catalysis of the transfer of a myristoyl (CH3-[CH2]12-CO-) group to an acceptor molecule.
Identifier: GO:0019107
Parent terms: is a acyltransferase activity, transferring groups other than amino-acyl groups
Child terms with annotated genes: glycylpeptide N-tetradecanoyltransferase activity (2); peptidyl-lysine N6-myristoyltransferase activity (2); protein-cysteine S-myristoyltransferase activity (6); acetyl-CoA C-myristoyltransferase activity (5)
Aspect: molecular function
Evidence codes: IDA direct assay; IEA electronic annotation; ISO sequence orthology

Genes annotated directly (1):
- Nmt1 (N-myristoyltransferase 1): enables, IDA PMID:12210757; IEA; ISO

Further genes annotated to more specific terms (12):
- Acaa1a (acetyl-CoA acyltransferase 1A)
- Acaa1b (acetyl-Coenzyme A acyltransferase 1B)
- Hadhb (hydroxyacyl-CoA dehydrogenase trifunctional multienzyme complex subunit beta)
- Nmt2 (N-myristoyltransferase 2)
- Podn (podocan)
- Scp2 (sterol carrier protein 2)
- Zdhhc15 (zDHHC palmitoyltransferase 15)
- Zdhhc17 (zDHHC palmitoyltransferase 17)
- Zdhhc2 (zDHHC palmitoyltransferase 2)
- Zdhhc20 (zDHHC palmitoyltransferase 20)
- Zdhhc3 (zDHHC palmitoyltransferase 3)
- Zdhhc7 (zDHHC palmitoyltransferase 7)
